# Capsule Mesenchymal Stromal cell - Kidney

Organism: Homo sapiens
Source: Enrichr library HuBMAP ASCTplusB augmented 2022
Set type: marker genes of a cell type
Resource: https://hubmapconsortium.github.io/ccf-asct-reporter/

Genes (102):
- ADCY3 (adenylate cyclase 3)
- AGAP3 (ArfGAP with GTPase domain, ankyrin repeat and PH domain 3)
- ANKRD13B (ankyrin repeat domain 13B)
- ATAD3A (ATPase family AAA domain containing 3A)
- B3GALT6 (beta-1,3-galactosyltransferase 6)
- B4GALT2 (beta-1,4-galactosyltransferase 2)
- BOP1 (BOP1 ribosomal biogenesis factor)
- CAD (carbamoyl-phosphate synthetase 2, aspartate transcarbamylase, and dihydroorotase)
- CAMKK1 (calcium/calmodulin dependent protein kinase kinase 1)
- CBX8 (chromobox 8)
- CCDC86 (coiled-coil domain containing 86)
- CCNF (cyclin F)
- CD276 (CD276 molecule)
- CDC42EP1 (CDC42 effector protein 1)
- CDCA5 (cell division cycle associated 5)
- CERCAM (cerebral endothelial cell adhesion molecule)
- CHAF1A (chromatin assembly factor 1 subunit A)
- CSNK1E (casein kinase 1 epsilon)
- CTB-50L17.10
- DDX54 (DEAD-box helicase 54)
- DNMT1 (DNA methyltransferase 1)
- E2F1 (E2F transcription factor 1)
- ENTR1 (endosome associated trafficking regulator 1)
- ENTREP3 (endosomal transmembrane epsin interactor 3)
- FAM171A2 (family with sequence similarity 171 member A2)
- FANCE (FA complementation group E)
- FJX1 (four-jointed box kinase 1)
- FKBP10 (FKBP prolyl isomerase 10)
- FOXC1 (forkhead box C1)
- FOXD1 (forkhead box D1)
- FSCN1 (fascin actin-bundling protein 1)
- FZD2 (frizzled class receptor 2)
- GALNT2 (polypeptide N-acetylgalactosaminyltransferase 2)
- GPR176 (G protein-coupled receptor 176)
- GRWD1 (glutamate rich WD repeat containing 1)
- GTF3C1 (general transcription factor IIIC subunit 1)
- GTPBP3 (GTP binding protein 3, mitochondrial)
- H2AX (H2A.X variant histone)
- IMPDH1 (inosine monophosphate dehydrogenase 1)
- KHSRP (KH-type splicing regulatory protein)
- LMNB2 (lamin B2)
- LRP3 (LDL receptor related protein 3)
- MARVELD1 (MARVEL domain containing 1)
- MAZ (MYC associated zinc finger protein)
- MBD3 (methyl-CpG binding domain protein 3)
- MCM2 (minichromosome maintenance complex component 2)
- MCM4 (minichromosome maintenance complex component 4)
- MICALL1 (MICAL like 1)
- NAT14 (N-acetyltransferase 14 (putative))
- NCAPD2 (non-SMC condensin I complex subunit D2)
- NCLN (nicalin)
- NOC2L (NOC2 like nucleolar associated transcriptional repressor)
- NOC4L (nucleolar complex associated 4 homolog)
- NSD2 (nuclear receptor binding SET domain protein 2)
- NT5C3B (5'-nucleotidase, cytosolic IIIB)
- NT5DC2 (5'-nucleotidase domain containing 2)
- NUMBL (NUMB like endocytic adaptor protein)
- NXN (nucleoredoxin)
- P3H3 (prolyl 3-hydroxylase 3)
- P3H4 (prolyl 3-hydroxylase family member 4 (inactive))
- PAGR1 (PAXIP1 associated glutamate rich protein 1)
- PKN3 (protein kinase N3)
- PLK1 (polo like kinase 1)
- POLD1 (DNA polymerase delta 1, catalytic subunit)
- PPAN (peter pan homolog)
- PRC1 (protein regulator of cytokinesis 1)
- PSMD3 (proteasome 26S subunit, non-ATPase 3)
- PSRC1 (proline and serine rich coiled-coil 1)
- PTBP1 (polypyrimidine tract binding protein 1)
- RABL6 (RAB, member RAS oncogene family like 6)
- RANBP1 (RAN binding protein 1)
- RANGAP1 (Ran GTPase activating protein 1)
- RECQL4 (RecQ like helicase 4)
- RTN4R (reticulon 4 receptor)
- SAC3D1 (SAC3 domain containing 1)
- SAPCD2 (suppressor APC domain containing 2)
- SMPD4 (sphingomyelin phosphodiesterase 4)
- SPINDOC (spindlin interactor and repressor of chromatin binding)
- SRM (spermidine synthase)
- SYDE1 (synapse defective Rho GTPase activating protein 1)
- TACC3 (transforming acidic coiled-coil containing protein 3)
- TAF5L (TATA-box binding protein associated factor 5 like)
- TCF3 (transcription factor 3)
- TCOF1 (treacle ribosome biogenesis factor 1)
- TEAD4 (TEA domain transcription factor 4)
- TEDC2 (tubulin epsilon and delta complex 2)
- THOP1 (thimet oligopeptidase 1)
- TIMELESS (timeless circadian regulator)
- TLCD3A (TLC domain containing 3A)
- TLE1 (TLE family member 1, transcriptional corepressor)
- TMEM201 (transmembrane protein 201)
- TOMM40 (translocase of outer mitochondrial membrane 40)
- TTLL12 (tubulin tyrosine ligase like 12)
- UBE2O (ubiquitin conjugating enzyme E2 O)
- UBE2S (ubiquitin conjugating enzyme E2 S)
- VARS1 (valyl-tRNA synthetase 1)
- VSX2 (visual system homeobox 2)
- WDR5 (WD repeat domain 5)
- ZMYND19 (zinc finger MYND-type containing 19)
- ZNF598 (zinc finger protein 598, E3 ubiquitin ligase)
- ZNF703 (zinc finger protein 703)
- ZNF777 (zinc finger protein 777)
